# Autoinflammatory Disease, Familial, Behcet-Like-3

Organism: Homo sapiens
Source: Rat Genome Database disease ontology annotations
Evidence codes: IAGP association of genotype and phenotype

Genes annotated directly (1):
- RELA (RELA proto-oncogene, NF-kB subunit): IAGP from ClinVar; IAGP from OMIM; IAGP from ClinVar PMID:25741868; 1 more

Identifier: DOID:9001161
Synonyms: AIFBL3; chronic mucocutaneous ulceration; chronic mucocutaneous ulcerations; CMCU; RELA-RELATED CONDITION
Parent terms: is a chronic mucocutaneous candidiasis; is a Familial Behcet-Like Autoinflammatory Syndrome
